microRNA set: maturation of SSU-rRNA from tricistronic rRNA transcript (SSU-rRNA, 5.8S rRNA, LSU-rRNA) (GO:0000462)
Species: Mus musculus
Database: miEAA, GO Annotations indirect mature

microRNAs (65):
mmu-miR-105, mmu-miR-10a-5p, mmu-miR-10b-5p, mmu-miR-1187, mmu-miR-1192, mmu-miR-1195, mmu-miR-1198-5p, mmu-miR-1199-5p, mmu-miR-127-3p, mmu-miR-129-5p, mmu-miR-139-5p, mmu-miR-149-5p, mmu-miR-150-5p, mmu-miR-15a-5p, mmu-miR-1896, mmu-miR-1897-5p, mmu-miR-1953, mmu-miR-291a-3p, mmu-miR-291a-5p, mmu-miR-291b-5p, mmu-miR-294-3p, mmu-miR-295-3p, mmu-miR-298-5p, mmu-miR-302a-3p, mmu-miR-302b-3p,
mmu-miR-302d-3p, mmu-miR-3064-5p, mmu-miR-3082-5p, mmu-miR-3085-3p, mmu-miR-3087-3p, mmu-miR-3089-5p, mmu-miR-3100-5p, mmu-miR-3110-5p, mmu-miR-323-5p, mmu-miR-329-3p, mmu-miR-339-5p, mmu-miR-342-3p, mmu-miR-3470b, mmu-miR-362-3p, mmu-miR-450b-3p, mmu-miR-466a-5p, mmu-miR-466d-5p, mmu-miR-466e-5p, mmu-miR-466i-3p, mmu-miR-466i-5p, mmu-miR-466k, mmu-miR-466l-5p, mmu-miR-466p-5p, mmu-miR-468-3p, mmu-miR-495-3p,
mmu-miR-5101, mmu-miR-511-3p, mmu-miR-5119, mmu-miR-5125, mmu-miR-5127, mmu-miR-5135, mmu-miR-543-3p, mmu-miR-654-3p, mmu-miR-665-3p, mmu-miR-669b-5p, mmu-miR-706, mmu-miR-709, mmu-miR-759, mmu-miR-804, mmu-miR-881-3p
